Relations of Homo sapiens FERMT1 in MSigDB transcription factor motif sets, through Pathway Commons

FERMT1 has its expression controlled by GATA3; TEAD1.